Cacna2d1
Mus musculus, miEAA, NPInter mature

microRNAs (2):
mmu-miR-96-5p, mmu-miR-182-5p
